Disease: Autosomal dominant hypocalcemia
Species: Homo sapiens
Database: Orphanet rare diseases and associated genes
Description: A rare disorder of calcium homeostasis characterized by variable degrees of hypocalcemia with disproportionately low/normal levels of parathyroid hormone (PTH) and persistent normal or elevated renal calcium excretion.
Identifier: ORPHA:428
Parent terms: is a Monogenic disease with epilepsy; is a Familial isolated hypoparathyroidism

Associated genes (2):
- CASR (calcium sensing receptor): disease-causing germline mutation(s) (gain of function), PMID:9920108 PMID:12733714 PMID:22789683
- GNA11 (G protein subunit alpha 11): disease-causing germline mutation(s) (gain of function), PMID:23802516
